Organism: Homo sapiens
Source: Enrichr library Rummagene transcription factors
Set type: gene sets mined from supplementary tables of open-access papers
Resource: https://rummagene.com/

Genes (1357):
ABLIM1, ACAA2, ACADM, ACBD6, ACSL3, ACVR1, ACVR1C, ACY1, ADAMTS19, ADAMTS3, ADCK2, ADD3, ADGRA3, ADH5, ADK, ADSL, AFAP1L2, AFG3L2, AGA, AGPAT3, AGPS, AGTPBP1, AHI1, AIG1, AIMP2,
AK1, AK3, AKAP7, AKR7A2, AKR7A3, AKR7L, AKT1, AKT3, ALCAM, ALDH1A3, ALDH3A2, ALDOA, ALG13, ALG8, ALMS1, AMACR, AMOT, AMOTL2, AMY1A, AMY1B, AMY1C, AMY2A, AMY2B, AMZ2, ANAPC10,
ANAPC13, ANGEL2, ANGPTL7, ANKH, ANKRD10, ANKRD44, ANKRD50, ANKRD9, ANKS6, ANP32A, ANP32B, ANP32CP, ANP32E, ANPEP, ANTKMT, ANTXR2, ANXA11, ANXA6, AP1S2, AP1S3, AP3S1, AP4B1, APEX2, API5, APOL1,
APOL2, APPL1, ARF6, ARHGAP20, ARHGAP28, ARHGAP29, ARHGEF10, ARID2, ARID5B, ARL2BP, ARL4A, ARL6, ARL8B, ARRB2, ASF1A, ASNS, ASPH, ASXL1, ASXL2, ATF3, ATF4, ATG10, ATIC, ATP10D, ATP1B3,
ATP5MC3, ATP6V0E1, ATP6V1E2, ATXN1, AUTS2, AZI2, B3GALT6, B3GLCT, B4GALT6, BACH1, BAMBI, BASP1, BAZ1B, BBS4, BCAP29, BCAT1, BCHE, BCL11A, BCL11B, BCL2, BCL2L11, BCL7B, BCLAF1, BCOR, BCR,
BEND4, BET1, BEX1, BEX2, BHLHE22, BHLHE40, BIRC6, BIRC8, BLOC1S6, BLTP3A, BMAL2, BMI1, BMP2, BMP2K, BMPR1A, BNIP3, BOLA3, BOP1, BRCC3, BRD7, BRMS1L, BROX, BRWD1, BTBD1, BUB3,
C2CD2, CA12, CACNA1D, CACYBP, CALD1, CALM1, CALM2, CAMK4, CAND1, CAPZA2, CARHSP1, CARNMT1, CARS1, CARS2, CAV1, CBFB, CBLB, CBX2, CBX3, CCDC138, CCDC167, CCDC68, CCDC74A, CCDC74B, CCDC85B,
CCDC92, CCN1, CCNDBP1, CCNE2, CCNYL1, CCNYL2, CCNYL3, CCPG1, CCT4, CD302, CD320, CD47, CDC14B, CDC14C, CDC42, CDCA7, CDK13, CDK14, CDK5R1, CDK6, CDKN1B, CDKN2A, CDS1, CDV3, CEBPB,
CEBPG, CENPI, CENPV, CENPW, CEP126, CERK, CFAP263, CFAP44, CFAP54, CFAP91, CFAP97, CFL2, CGGBP1, CHAMP1, CHCHD7, CHD2, CHIC2, CHM, CHMP4C, CHPT1, CIBAR1, CINP, CISD1, CISD2, CISD3,
CITED2, CKAP4, CKMT1A, CKMT1B, CLCC1, CLN5, CMPK1, CMTM3, CNKSR2, CNNM3, CNOT6, CNTLN, COA4, COCH, COL13A1, COMMD2, COMMD3-BMI1, COMMD8, COMMD9, COPRS, COPS6, COQ2, CORO1C, COX15, COX5B,
CPEB2, CPS1, CR2, CRACR2A, CREB1, CREM, CRIM1, CRLF3, CRTAP, CRYBG3, CSE1L, CSGALNACT2, CSMD2, CSNK1E, CSRP2, CTBP2, CTSB, CTSC, CTSL, CTSV, CUL1, CUL2, CXADR, CXXC4, CYB5A,
CYB5B, CYRIB, DAG1, DAP, DAP3, DAZAP1, DBF4, DCAF5, DCBLD1, DCK, DCLK1, DCTD, DDHD1, DDI2, DDIT4, DEGS1, DEK, DENND1B, DENND6A, DENR, DEPDC1B, DERA, DESI2, DHRS13, DICER1,
DIPK1A, DIPK2A, DIXDC1, DLL3, DLX1, DLX2, DLX6, DMTF1, DNAAF5, DNAH11, DNAH14, DNAJA4, DNAJC9, DNPEP, DOCK4, DPH3, DPH3P1, DPH6, DPY19L1, DSEL, DST, DTNA, DTWD1, DUSP14, DUSP22,
DUT, DYNC1LI1, E2F3, E2F8, EBAG9, EBF2, EBF3, EBP, EEA1, EEF1AKMT1, EFEMP1, EGLN1, EHMT2, EIF1AX, EIF1AY, EIF2AK1, EIF2AK4, EIF2S1, EIF4E3, EIF4EBP1, EIF4G3, EIF4H, EIF5A, EIF5AL1, ELAVL2,
ELF2, ELF4, ELK3, ELOC, ELOVL4, ELOVL6, EMC8, EMG1, EML1, ENAH, ENC1, ENTPD5, ENTR1, EOGT, EPB41L1, EPHA8, EPS15, ERAP1, ERGIC1, ERGIC2, ERLIN1, ESCO1, ETFA, EVC, F8A1,
F8A2, F8A3, FAABTP, FABP5, FABP5P3, FADS1, FAIM, FAM117B, FAM120A, FAM131B, FAM162A, FAM216A, FAM217B, FAM3C, FAM50A, FAM76A, FAM76B, FAM81A, FBXL17, FBXL4, FBXO17, FBXO7, FCHSD2, FGF13, FGFR2,
FHL1, FIGNL1, FKBP1A, FKBP1C, FKBP7, FLRT2, FLRT3, FMR1, FOLR1, FOXC1, FOXD1, FOXF2, FOXG1, FOXJ2, FOXO1, FOXO3, FOXP1, FRAT2, FUNDC2, FUT4, FXN, FZD1, FZD8, G0S2, GABRD,
GABRE, GAL, GALNT11, GALNT7, GAR1, GAS1, GAS2L3, GATA6, GCHFR, GCLM, GCNT2, GCSH, GFOD1, GGH, GKAP1, GLI3, GLIPR1, GLMN, GLRX2, GMFB, GNAI1, GNAQ, GNAS, GNAZ, GNB1L,
GNB4, GNG5, GNG5B, GNPDA1, GNPNAT1, GOLIM4, GON4L, GPAM, GPD2, GPER1, GPM6B, GPR160, GPR180, GPSM2, GPX1, GRB10, GRB14, GRM7, GRPEL2, GRSF1, GSC, GSE1, GSR, GSTO1, GSTP1,
GTF2A1, GTF3A, GUF1, GXYLT1, GYG1, GYPA, GYPB, GYPE, H3-3A, H3-5, H6PD, HACD1, HCCS, HDAC4, HDGFL3, HDHD5, HEATR3, HEBP1, HECTD1, HEG1, HES1, HES5, HEY1, HGH1, HGSNAT,
HINT1, HIPK3, HIVEP1, HMGA1, HMGA2, HMGB1, HMGCR, HMGN1, HMMR, HNRNPD, HNRNPDL, HNRNPF, HNRNPR, HNRNPU, HOMER1, HOXA1, HOXA11, HOXA2, HOXA3, HOXA5, HOXA9, HOXB6, HOXB9, HOXC6, HOXD10,
HOXD11, HOXD13, HPF1, HS2ST1, HS3ST3A1, HSP90AA1, HSP90AA4P, HSPA1A, HSPA1B, HSPA4, HSPA9, HSPD1, HSPE1, HTRA1, HYI, IARS1, ICE2, ID1, ID2, ID3, IDH1, IDH2, IFNAR1, IFT38, IGF2BP3,
IGFBP7, IL17A, IL17RB, ILKAP, IMPA1, INHBC, INSIG1, INSM1, INTS6L, IRAK1BP1, IRF2, IRF2BP2, IRF2BPL, IRS4, ISCA1, ISL1, ISOC1, ITGB5, ITPRID2, JADE1, JADE3, JAG2, JAKMIP1, JAZF1, JDP2,
JMY, JOSD1, JRKL, JUN, KAT2B, KBTBD2, KCMF1, KCNC4, KCNH6, KCNJ8, KCNK1, KCTD12, KCTD15, KCTD18, KCTD20, KDELR3, KDM7A, KEAP1, KIAA0232, KIF1B, KIF21A, KIF2A, KLF10, KLF11, KLF12,
KLF3, KLF9, KLHDC2, KLHDC3, KLHL20, KLHL22, KLHL23, KLHL32, KLHL7, KLRB1, KMT2E, KPNA3, KRT10, KRTAP19-3, L3HYPDH, LACTB2, LAGE3, LARP1, LARP1B, LATS2, LCOR, LCORL, LDHA, LDHC, LDLRAD4,
LIMCH1, LIMD1, LIN7B, LIN7C, LMNB1, LNPK, LOX, LPGAT1, LPIN1, LPIN2, LRP8, LRRC2, LRRC58, LRRFIP1, LSM4, LUC7L2, LXN, LYPLA1, LZTS1, MACIR, MAF, MAGEH1, MAGI2, MALSU1, MAML3,
MANEA, MAP3K2, MAP3K3, MAP3K5, MAPK1, MAPK12, MAPK1IP1L, MAPK8, MAPRE2, MARCKS, MARVELD1, MATR3, MAZ, MBOAT7, MCFD2, MCL1, MCM2, MCMBP, MCPH1, MCRIP2, MCUR1, ME1, ME2, MED28, MEIS2,
MET, METTL21A, METTL5, MGST2, MICALL1, MIPOL1, MIS18BP1, MKKS, MKLN1, MKX, MLLT10, MLLT3, MNS1, MOB4, MOBP, MORN2, MPHOSPH6, MPHOSPH8, MPP7, MPRIP, MRPL14, MRPL16, MRPL39, MRPL40, MRPL47,
MRPL57, MRPS6, MSANTD3, MSH5, MSL2, MSRB2, MSX2, MTCH2, MTCP1, MTERF3, MTHFD1L, MTHFD2, MTMR12, MXD4, MYCBP2, MYD88, MYLK, MYOM2, NAA30, NABP1, NADK2, NAGPA, NAMPT, NAP1L1, NBEAL2,
NCAPH2, NDNF, NDRG2, NDUFA6, NDUFA8, NDUFAF1, NDUFAF6, NEFL, NET1, NETO2, NFIB, NFIC, NFIX, NFKBIA, NFYB, NGLY1, NHS, NHSL1, NIN, NIPSNAP2, NKX2-2, NLN, NME7, NMU, NOCT,
NOG, NOS2, NPL, NR1D2, NR2C2, NR2F1, NR2F2, NR3C1, NR4A3, NREP, NRF1, NRG1, NRXN3, NSD2, NSUN6, NT5C2, NT5DC1, NT5DC2, NUAK1, NUB1, NUCKS1, NUDT15, NUDT3, NUDT4, NUP133,
NUP37, NUP98, OBSL1, ODC1, OLA1, OLFML1, ORC5, OSBPL11, OSCP1, OSR2, OSTM1, OTULINL, OXCT1, P4HA2, PACSIN1, PAFAH1B1, PAFAH1B2, PAK2, PALMD, PALS1, PAPOLA, PAPSS2, PARD6B, PARP11, PARP16,
PARVA, PAX6, PBK, PBX3, PCBD1, PCBP1, PCDH10, PCDH7, PCGF2, PCGF5, PCMT1, PCYT1B, PDCD2, PDCD5, PDHB, PDK1, PDK3, PDS5A, PER3, PEX11A, PFKFB3, PFN2, PGGT1B, PGM1, PGM2,
PGRMC2, PHACTR3, PHAF1, PHEX, PHF10, PHF11, PHF19, PHF3, PHGDH, PHKA1, PHLDA3, PHTF1, PHYH, PI4K2B, PIAS2, PIGP, PIGW, PIGX, PIP4P2, PIR, PJA1, PKNOX1, PKNOX2, PLAAT1, PLAC8,
PLIN2, PLPP1, PLPP4, PLPP5, PLPPR4, PLSCR1, PM20D2, PMAIP1, PMCH, PMCHL1, PMCHL2, PMP22, PNMA1, POGK, POLD2, POLD3, POLE4, POLH, POLR3G, POLR3H, POU6F1, PPA2, PPIA, PPID, PPM1A,
PPM1K, PPP1R12B, PPP1R3E, PPP2R2A, PPP2R3C, PPP2R5A, PPP3R1, PPP4R2, PPP4R4, PRDM13, PRDX4, PRDX5, PRKAR1A, PRKAR2A, PRKD3, PRMT7, PRNP, PRPF39, PRPS2, PRR16, PRRC2B, PRRG4, PSAT1, PSD3, PSIP1,
PSMA7, PSMB2, PSMB4, PSMC2, PSMC6, PSMD12, PSMF1, PSPH, PTBP2, PTBP3, PTCH1, PTER, PTGER2, PTGES3, PTGR1, PTGR3, PTP4A1, PTP4A2, PTPMT1, PTPN1, PTPN12, PTPN21, PURA, PUS7, PUS7L,
PWWP2A, PXDN, PYCR1, PYCR2, PYGL, QDPR, QKI, QSER1, R3HCC1, R3HDM2, RAB10, RAB26, RAB2A, RAB31, RAB3D, RABGEF1, RAC1, RAD50, RADX, RANBP2, RANBP3L, RANBP9, RAP1GDS1, RAPH1, RASA2,
RASSF8, RB1CC1, RBMS1, RBP1, RC3H2, RCAN3, RCC2, RCCD1, RDM1, RDX, RECK, REEP1, REEP3, REEP5, REPIN1, REV1, REV3L, RFESD, RFX7, RGCC, RGMB, RGS3, RHOBTB1, RHOBTB3, RHOT1,
RIF1, RIMKLB, RIN2, RIOX2, RMDN1, RNASEH2B, RNF135, RNF144B, RNF145, RNF170, RNF182, RNF213, RNF220, RNPS1, ROR1, RORA, RPAP2, RPF2, RPL39L, RPS6KA3, RSPH10B, RSPH10B2, RUNDC3B, RWDD4, RXRA,
RYBP, S100A10, SACS, SALL1, SAMD1, SAMD11, SAMD4A, SAMD5, SANBR, SAR1A, SATB2, SCAF11, SCAND1, SCARA3, SCD, SCIN, SCOC, SDHD, SEC22C, SEC24A, SEC61G, SEH1L, SELENBP1, SELENOS, SEMA6A,
SEMA6D, SEPHS1, SERBP1, SERF1A, SERF1B, SERPINB1, SERTAD2, SERTAD4, SET, SETD2, SETD7, SETDB2, SETSIP, SFPQ, SFR1, SFRP1, SFXN4, SGK1, SGSM1, SH3GLB1, SH3RF1, SHB, SHISA2, SHLD2, SIAH1,
SIAH2, SIGIRR, SIL1, SIM2, SIRT1, SIRT5, SIX1, SKIDA1, SLC10A3, SLC10A4, SLC11A2, SLC12A2, SLC15A4, SLC16A1, SLC16A14, SLC25A13, SLC25A15, SLC25A24, SLC25A40, SLC27A3, SLC2A1, SLC38A1, SLC38A2, SLC38A4, SLC39A14,
SLC39A8, SLC44A1, SLC5A3, SLC6A13, SLC6A15, SLC7A1, SLC7A11, SLC8A1, SLC9D1, SLIT2, SLTM, SMAD2, SMAD5, SMAD6, SMAD7, SMIM14, SMIM19, SMOC1, SMS, SMURF2, SMYD2, SNAI2, SNAP29, SNCA, SNX14,
SNX24, SNX5, SNX7, SNX8, SOCS2, SORD, SOX12, SOX3, SP2, SP3, SP8, SPAG5, SPC25, SPDYE4, SPEN, SPG21, SPIN1, SPIN4, SPIRE1, SPO11, SPOCK3, SPPL2A, SPRED1, SPRY2, SPTBN1,
SPTSSA, SPTY2D1, SQLE, SRD5A3, SREBF2, SRI, SSH2, SSX2IP, STAMBPL1, STARD7, STC1, STC2, STEAP3, STK33, STK39, STRN3, STUB1, STXBP6, SUB1, SUCLG2, SUCO, SUGP2, SUGT1, SUMF2, SYBU,
SYDE2, SYPL1, TADA2A, TAF13, TANC2, TARBP1, TBC1D25, TBC1D5, TBC1D7, TBC1D9B, TBCCD1, TBL1XR1, TBX3, TCAIM, TCEAL3, TCEAL5, TEAD4, TENT4A, TET3, TEX261, TEX264, TFRC, TGFBR3, THADA, THEM4,
THNSL1, THOC7, THRB, TICAM2, TIGD2, TIGD5, TIMM21, TIMP1, TIRAP, TLCD1, TLE1, TLE3, TLE4, TM2D3, TM4SF19, TM9SF3, TMCO1, TMEM106B, TMEM123, TMEM140, TMEM14A, TMEM14B, TMEM14C, TMEM14DP, TMEM14EP,
TMEM161A, TMEM164, TMEM165, TMEM171, TMEM201, TMEM250, TMEM255A, TMEM263, TMEM42, TMEM45A, TMEM65, TMEM70, TMLHE, TMTC4, TMX4, TNFRSF17, TNPO1, TOP2B, TOR1AIP2, TOX2, TOX3, TPD52L1, TPM1, TPRKB, TPSAB1,
TPSB2, TPTEP2-CSNK1E, TRA2A, TRAF3, TRAM1, TRDMT1, TRERF1, TRIB1, TRIM24, TRIM26, TRIM58, TRIM59, TRIM8, TRIOBP, TRMT2B, TRPM7, TSEN15, TSHZ1, TSHZ3, TSPAN12, TSPAN5, TSPAN7, TSPO, TSPYL1, TSPYL6,
TST, TTC19, TTC3, TTC39B, TTC7B, TTLL12, TUBG1, TULP4, TUSC1, TXN, TXNDC12, TXNDC17, TYMS, UBE2E1, UBE2E3, UBE2J1, UBE2K, UBE2Q2, UBE2R2, UBE2S, UBE2V2, UBE3D, UBL3, UBL4A, UCHL5,
UCK2, UCP2, UFL1, UIMC1, UNC5B, UPF3A, URI1, USP12, USP25, USP28, USP34, USP4, USP46, USP9X, VANGL1, VDAC3, VEGFA, VEGFB, VEZT, VPS26A, VPS54, VSTM4, WDR41, WDR54, WDR5B,
WNT3, WNT5A, WWP1, XIAP, XPO6, XPOT, YAE1, YAF2, YARS1, YES1, YIPF5, YTHDC2, YY1AP1, ZBED3, ZBTB1, ZBTB10, ZBTB18, ZBTB25, ZBTB44, ZC3H6, ZC3HAV1L, ZCCHC2, ZDHHC13, ZDHHC2, ZDHHC20,
ZFP36L2, ZFX, ZIC2, ZMIZ1, ZNF18, ZNF235, ZNF236, ZNF260, ZNF268, ZNF275, ZNF280B, ZNF287, ZNF292, ZNF367, ZNF383, ZNF395, ZNF410, ZNF429, ZNF45, ZNF484, ZNF503, ZNF518A, ZNF521, ZNF639, ZNF641,
ZNF652, ZNF703, ZNF706, ZNF710, ZNF839, ZSWIM7, ZYG11A

Gene set: PMC3355086-pgen.1002728.s003.xlsx-Tabelle1-HEY2 Downregulated HEY2
Study: PMC3355086
